Organism: Homo sapiens
Source: DGIdb

Targets (8):
- HSP90AA1 (heat shock protein 90 alpha family class A member 1): inhibitor, other/unknown; CancerCommons, ChEMBL, MyCancerGenome, TALC, TdgClinicalTrial
- ALK (ALK receptor tyrosine kinase): inhibitor; MyCancerGenomeClinicalTrial
- HSP90AA2P (heat shock protein 90 alpha family class A member 2, pseudogene): other/unknown; MyCancerGenome
- HSP90AB1 (heat shock protein 90 alpha family class B member 1): inhibitor, other/unknown; ChEMBL, MyCancerGenome, TdgClinicalTrial
- UGT1A (UDP glucuronosyltransferase family 1 member A complex locus): CIViC
- TP53 (tumor protein p53): JAX-CKB
- MYC (MYC proto-oncogene, bHLH transcription factor): CIViC
- BRAF (B-Raf proto-oncogene, serine/threonine kinase): JAX-CKB

Compound: GANETESPIB
